Regulon: WRKY45 binding targets (part 2 of 2)
Species: Arabidopsis thaliana
Database: Plant Cistrome DAP-seq (O'Malley et al. 2016)
Family: WRKY
Product: WRKY DNA-binding protein 45
GEO sample: GSM1925718
Assay: DAP-seq on native, methylated leaf genomic DNA
Peaks: 10276
Target rule: peak summit from 1,000 bp upstream to 200 bp downstream of the gene start

Genes with a peak near their start, continued:
NCBP, LAC11, AT4G09775, AT3G19310, AT5G19350, AT5G38600, AT1G30720, AT1G34750, AT4G28420, GER1, CCX4, PEX11D, AT2G19160, CCR1, AT4G35170, AT1G07485, AT3G59110, AT5G46780, AT5G12420, AT3G13662, SOFL1, AT5G11370, AT5G13890, AT3G48080, ERD5,
SWEET2, AT4G09090, AT3G19360, AT2G23200, AT2G43590, AT3G04470, MIR169e, AT1G76350, CRL2, YLS7, RHS12, TOM22-V, ABC1, AT1G72125, SRS5, AT5G43960, AT3G18790, AT1G04330, ASG7, AT3G17080, P4H2, PHT4;3, AT4G14280, AT3G02242, SGT1A,
RSH1, ENODL17, AT1G66080, VAMP723, sks3, AT2G03130, AT4G12170, AT1G49790, AT2G25250, AT1G52200, AIR12, AT5G15260, MSL6, GPAT1, HRB1, AT5G48730, SDR3, AT3G45420, ABCB5, AT5G11027, AT3G01820, ILL3, AT2G43640, ABCI1, AT4G38790,
AT2G30890, AT4G36430, AT5G10130, AT5G26760, AT4G03480, STO, AT1G65483, AT3G24506, ZAR1, NADP-ME4, AT3G47830, AT3G61800, AT2G37975, SUS1, AT3G57950, AT4G38480, CXE13, AT3G18640, MAML-4, AT3G02250, AT1G74290, AT3G19660, AT2G19130, AGL66, AT1G23510,
AT3G52520, PEX11A, AT5G43000, AT1G27350, AT5G11880, G3Pp3, AT4G31460, SUMO3, WRKY42, AT3G13175, AT1G68140, CSN5A, AT3G02790, AT3G17710, NTMC2T6.1, AT2G28940, AT3G17490, AT5G60010, AT1G08340, AT5G60270, BIR1, RAV2, AT5G40680, CHIA, AT2G40520,
POLA2, ASL1, AT5G38020, HDG1, AT1G17600, RBL1, RLP31, AT4G33140, AT2G33940, UBC25, DLAH, AT3G10020, AT5G55560, AT3G56060, AT2G46375, AT4G24310, AT5G60530, AT1G69790, AT2G47630, AT2G45620, AT1G05894, SWP, AT2G23530, AT2G23820, AT1G34360,
AT5G37490, UGT78D2, SBT3.5, LURP1, AT3G03160, SPL12, RA-5, AT5G42830, AT2G04925, GRP14, AT4G38350, AT1G54700, AGD4, AT1G05575, AT1G33610, LHT7, RANBP1, AT3G59570, AT2G23321, NAC094, AT3G54740, AT3G05160, WRKY15, AT5G05230, PSK6,
AT1G13010, AT1G06030, AT1G52900, GAMMA CAL1, MPK4, TAP46, AT5G63930, AT3G22250, MYB23, KT1, AT4G16141, FLS2, AT1G64295, AT3G24610, AT3G58610, PA200, TBL10, AT1G05710, AT1G14550, UGT84A2, AT5G55460, DRIP1, AT4G14190, AT2G33585, AT5G16170,
AT2G23300, AT1G74610, VPS35C, AT1G27180, AT2G32760, AT3G50900, AT1G72950, AT5G63490, AT5G38340, AT5G18360, AT5G44230, AT3G53080, AT5G47980, AT5G63500, AT4G12060, AT4G16180, AT1G34570, AT3G46840, GH3.3, SUVR2, AT5G65480, UTR3, AT2G42110, AT5G03905, AT3G04854,
AT1G65486, AT1G43005, APRL7, LAP6, sks8, Cand6, SPPL4, CYP718, CAD1, AT4G34180, AT3G52105, P1R1, SAP5, NF-YB12, AT2G36571, AT5G13360, UKL2, AT1G66920, AT1G04501, AT5G38270, AT1G07728, MRPL11, MLP328, ISPD, GPX2,
AT2G01790, AT2G30650, FUT4, ATCHX8, AER, PAT1, CRK38, AT1G27330, XRCC4, AT1G07200, CYCT1;3, AT1G71170, AT3G55672, AT1G74770, AT3G51360, ACHT5, AGP6, MAP65-4, AT5G16940, KU70, AT5G27760, AT2G24170, LUT2, AT5G58750, OASC,
AT5G57400, AT4G29440, AT3G24510, AT5G51470, AT5G62440, AT4G22850, AT5G44550, AT3G61825, JAZ1, AT3G60520, AT5G44290, PUB54, AT5G47710, AT5G12300, AT1G26773, AT3G16117, NAC070, AT3G45710, AT1G80450, AT4G02540, AT5G48605, CNGC8, AT1G15760, PROPEP3, NDT1,
AT4G38030, LEA14, AT5G66070, AT3G55790, AT5G23520, CAM2, ADF8, AGL71, AT2G29910, AT2G27310, AT3G54200, AT3G58520, GLB3, AT3G07500, CB5-E, NGA1, BZIP60, AT5G14980, AT1G61100, AT2G30940, AT4G25672, AT1G10340, AT1G12211, IAA14, AT2G24693,
AT1G51520, CPK7, AT4G08380, emb2738, SHB1, CSLA02, KCS17, AT2G44760, AT1G02360, ERO1, LYK4, AT5G03710, AT5G62330, ARR6, AT2G40205, AT1G18850, G6PD4, AT1G61550, NRT2.2, AT5G23510, PBL1, AT2G40990, LPPepsilon2, APM1, AT1G69660,
CIPK22, AT1G28810, WAKL5, AT1G51860, ATB' GAMMA, AT2G35658, AT1G06135, AT2G36580, AT1G51823, AT1G32172, RHS19, CRK18, AT1G25460, Hsp70-2, AT5G11220, CYP81D7, MEE47, AT5G50220, AT5G19290, AT2G39410, AT3G50550, AT5G59410, EMB2744, AT1G14990, AT2G46150,
AT1G17450, ULP1A, SPP2, AT4G18465, AT5G10695, BBM, AT4G27810, RLP5, AT2G46000, ABA2, AT2G02060, AT2G15170, GGH2, AT3G25600, AT3G49200, MIR168a, MTP11, HB18, AT5G06940, AT3G22850, AT3G52330, AT3G22845, ABCG4, AT3G14240, AT1G12010,
AT3G11825, AT3G20820, HAP8, AT1G33870, AT5G40275, AT3G01830, ASN3, AT1G28910, AT1G76450, AP2, RAC6, BUB3.1, AT3G01961, CSLB01, MORF4, AT1G15030, AT2G22650, PAM1, AT1G06640, AT2G44390, AT1G10040, AT1G12760, AT1G73860, RPM1, AT4G14370,
OBE1, AT2G23270, BGLU27, ANL2, AT1G11300, LOG5, AT3G01202, AT2G02515, AT3G44805, SIEL, FRU, PRX52, AT3G03828, AT1G43680, VTC5, AT5G07135, EDA8, TBP1, ATR1, SKdZeta, AT1G67920, AT4G14390, CNX5, HCEF1, EMB2768,
ISU1, AT1G67340, AT2G46494, AT3G45040, AT1G63530, AT3G46170, CM2, AT3G26670, AT5G39990, AT4G11390, B120, PIRL2, ATE1, AT1G17640, NDB4, CYP705A13, AT1G53935, MYB58, EXO70C2, AIG2L, AT1G68470, AT4G20430, AT1G30020, ATAUX2-11, FRK1,
AT5G45670, MIR845a, AT5G10830, AT3G46540, AT4G02650, CKB3, AT5G62130, AT4G27280, RGTB2, AT4G23470, AT1G30550, NUC-L1, ACA10, AT3G18950, SK 11, AT3G21781, AT4G11790, AT1G44160, PUP12, AT1G54460, AT3G33187, AT3G09040, AT2G33930, AT5G14860, AT3G27990,
AT2G30766, AT3G53050, FH4, AT1G23560, AT5G67010, AT5G53910, AT5G43570, AT5G61550, AT1G69510, AT3G04721, AT1G57700, AT3G06210, AT4G33080, LARP6a, AT2G21850, AT5G57747, RRP41L, AT2G46380, AT3G01329, AT3G13226, scpl16, AT2G44820, AT4G34420, XRI1, AT1G34320,
AT2G41550, AT4G14385, AT3G43420, AT5G11080, GB1, AT2G44090, emb1513, AT1G21560, AT1G64830, AT1G09600, AT3G18250, AT4G28150, PGM, AT3G13990, AT3G16120, RALFL18, BZIP17, AT3G28480, EXLA3, AT5G63180, AT4G11990, AT5G53990, AT5G58595, ATPMEPCRC, AT3G50751,
DEL3, AT4G10613, AT3G03680, AT3G27416, WRKY55, AT4G28380, CPK6, AT3G44180, AT2G44578, AT4G14819, AT5G18630, MO1, ABCB12, AT5G23340, AT3G61840, IDD1, AT3G10200, APY1, AT1G04780, FdC1, AT2G17036, AT5G27930, AT4G18900, AT2G17740, AT3G53775,
IPP2, AT2G39210, YSL2, SPL1, AT4G19900, AT1G49870, YSL7, AT1G72110, AT1G50830, ABCG16, RCD1, MIR319a, SCE1, AT1G54355, HSP17.6A, PLP5, AT4G08450, CNGC6, AT1G28990, AT4G39952, AT4G28350, AT5G20090, AT3G50337, AT1G36970, AT1G16515,
HLL, BAP2, GATA14, AT1G73875, AT5G44580, SAG101, AT4G36700, AT3G45410, AT4G38820, AT3G63050, CIPK21, AT2G29340, GSTU3, NUDT5, AT1G48640, HAC4, RAPTOR2, AT2G20110, AT3G03150, AT1G15670, AT3G05725, AT4G11550, AT4G21240, TPR3, mtHsc70-1,
SYP125, AT2G15327, AT1G10050, AT1G15400, AT5G57000, CYP72A14, AT5G14710, AT3G12620, AT1G58225, ERF2, AT3G12100, CYCD4;1, AT4G00200, PRP40A, AT1G28840, AKRP, GMD1, AUG1, EMB3123, AT4G33060, CR4, AT4G36197, AT2G45920, AT3G29010, FLOT1,
AHP5, AT3G52610, AT5G66270, AT5G26050, AT3G01513, AT2G33350, AT3G52070, AT3G46360, AT5G45660, AT5G55350, AT1G11920, WRKY47, AT1G06137, AT4G08850, AT3G18450, AT5G66950, FKGP, AT3G62790, AT1G26470, AT3G08910, RPB5E, ROPGEF5, AT5G10690, SD2-5, AT5G28630,
AT1G11500, SEC14, AT3G10290, CRK3, AT1G10180, PHT1;3, AT5G50860, THH1, AT2G30660, AT1G27470, AT5G08350, NHL3, AT2G03010, AT3G26930, AT3G04550, AT2G19980, LCR12, AT4G39230, BASS2, AT1G03290, AT4G02325, AT2G42780, AT4G02410, AT1G55700, AT1G54890,
AT4G02630, AT3G61820, AT1G03590, AT1G51790, AT1G18382, AT2G42980, GRX480, AT5G03880, AT4G31136, AT4G34550, AT2G33960, RAP2.10, WRKY17, PP2-A7, AT5G14210, AT1G17330, AT3G58940, AGP26, AT2G46850, AT2G36180, AT3G09960, AT2G32340, LOX3, AT1G68440, TSBtype2,
MLP34, AT5G02420, AT5G25970, IQD18, ANX1, AT3G31051, PER64, AT1G28980, SERAT2;1, AT2G17760, AT5G25470, AT1G32720, MEE4, AT5G51590, AT1G51850, ECA2, ARI15, CYP78A8, TMKL1, AT1G60783, AT2G29790, AT5G22540, Kin3, CYT1, AT5G22680,
AT5G63080, TCP8, AT3G62080, RLP52, AT3G32047, AT1G27020, AT1G76330, CYP705A22, scpl26, AT2G27320, PP2-A8, PRS3, AT1G58050, BG1, AT1G48080, WRKY72, AT1G61270, DMT2, CRK41, AT5G54062, AT1G74010, AT5G13980, ATGLR1.2, AT3G61035, AT1G26390,
AT4G12500, ASG5, AT1G10745, RLP44, AT4G22030, AT3G19615, AT1G75620, AT1G60420, MYB1, AT1G21000, NRAMP5, EER4, AT1G20515, AT5G22920, AT1G65720, AT5G08460, AT1G60970, AT5G08520, AT3G46600, AT1G33600, AT5G08310, AT5G47730, AT1G18290, RPL24A, AT3G15220,
AT5G64180, TBL15, AT1G17150, RARE1, AT1G78530, AT5G22545, AT1G58055, AT5G62140, ENODL6, AT1G15540, LEJ1, AT5G39580, BSK1, CYCD2;1, AT1G33230, AT5G55610, AT1G11540, AT4G28460, TPC1, ACA3, AT2G36440, AT2G39040, NAS2, HAE, AT1G28250,
CAX4, AT3G17850, AT1G15840, AT2G20784, AT2G01740, AT4G27270, AT4G38940, AT1G30930, CAX5, RTL1, AT1G11593, AT4G00700, HDK, AT3G07510, AT5G01750, AT5G46325, INT4, AT3G19120, AT2G29920, AT5G14850, GRP-3, AT2G15555, AT5G47950, AT1G09026, AT5G28310,
AT1G09370, HO4, NAC052, MEE44, AT3G03670, AT3G18620, PR1, AT3G21351, AT3G20920, AT3G13335, AT5G51830, AMY1, LECRKA4.1, NUC-L2, AT3G03845, AT5G27495, AT3G56370, EMB2777, ARF1, RBK2, AT3G62220, IRT1, UVR8, AT1G29357, AT4G31420,
PDIL1-6, HCF107, AT5G25050, AT1G65900, KAT3, SYP112, RFC3, AT5G18210, AT3G01920, AT3G13030, WR3, AT2G22230, AT1G35210, AT4G23520, AT2G19790, SQD2, AT4G35720, AT4G23720, AT3G55050, SRFR1, AT4G23970, ENGase85A, AT1G26690, AT3G01860, AT2G24130,
AT3G52285, AT5G40590, ATBFRUCT1, AT3G61280, AT2G45320, FQR1, AT2G41810, AT3G57700, AT5G40980, AT1G30757, AT3G57480, AT4G12870, CKX4, PHT1;2, AT5G11830, iqd21, AT2G36410, AT1G64385, PH1, AT3G55710, STIPL1, AT3G47800, AT5G39365, TSD2, AT2G32220,
AT1G28390, AT4G00955, AT4G12010, AT4G10860, AT5G03590, AT5G39090, AT2G26050, MPK17, AT3G59310, S6K2, AT2G34240, AT4G27657, CYP82C4, UMAMIT45, CAT8, PDF2.1, GSTU8, AT3G26910, AT1G15530, AT1G48100, AT5G25420, APO3, AT4G01890, AT5G13030, AT4G18460,
AT5G27510, SBT5.4, AT5G44380, AT3G50160, AT4G33130, AT1G11620, AT1G15885, AT1G28510, PGSIP1, TAG1, KUP10, MS2, AT2G19150, AT5G67350, AT2G04070, AT4G03945, AT3G24508, WRKY30, RPL4, AT5G47740, AT5G10455, AT4G09130, ORP4A, AT2G29220, HB-2,
AT3G45660, AT4G03965, AT2G44580, AT1G69818, RPA70D, HA9, EMB2766, AT3G10415, AT1G64870, ETG1, AT1G11185, DAF1, AT3G57960, AT1G04360, AT3G16565, AT1G02740, AT1G43770, AT5G48675, IREG3, AT5G28295, GATA16, AT3G61560, CYCB2;4, AT2G17723, AT5G13950,
AT5G54860, ZAT11, AT5G66260, IDL3, GL22, BSU1, MEE32, AT1G17850, AT5G62620, AT5G47860, AT1G65907, HTB9, AT5G24940, GRXC1, PHF1, AT3G28940, CBSX4, AT1G66090, AGP9, XGD1, AT2G40008, AT1G31175, SYN4, AT3G44718, ABR1,
AT1G23610, DUF4, AT5G39370, AT2G23700, AT5G16210, PEN2, AT1G73740, RLP14, PARP2, AT5G37485, AT5G63900, AT4G40000, AT5G05400, AT5G23989, AT2G31990, AT1G28860, AT3G62200, XPO1B, AT4G13968, CAT7, AT1G63820, AT2G26240, AT5G40595, AT1G22330, AT4G34480,
GLR2.4, AT3G48220, TLP9, AT5G47300, AT1G13550, AGO5, AT5G20200, AT1G07310, KCS7, AOC3, AT1G75870, AT5G40540, AT3G15630, AT5G25422, AT2G01990, AT5G59500, AT2G28970, AT1G75140, AT3G16940, AT4G37550, TT10, SPX1, AT2G41178, QWRF9, AT5G35380,
SEF, AT4G16563, PUM13, AT2G14692, PSBW, ELF5A-3, AT1G19210, AT1G03370, AT1G74360, AT4G24130, AT4G09784, UVH1, AT2G20805, CLE6, AGD1, AT4G28160, ERF53, AT4G11440, HPT1, AT1G71730, AT3G59020, SMZ, LCR82, PAPP2C, AT1G62110,
TIF3H1, AT5G36920, PSRP3/1, AT2G35910, MAP1B, AT2G30300, EXO70A3, AT2G25870, CYP96A13, AT3G54790, AT1G64380, PYRB, CRK2, AT2G37820, MGP, AT4G16710, LCR38, AT3G12410, AT4G09110, TTL3, AT1G11040, AT3G06780, AT1G15710, AT5G42440, HAC5,
AT1G30780, AT1G10490, RBOHD, HVA22J, AT1G16930, RPS15, AT2G32600, HRS1, AT1G63580, AT1G05450, EIF4B1, AT2G33970, AT4G13550, CYP71B8, AT4G39830, AT3G59470, REM1, AT4G25580, GSO2, USPL1, AT2G24735, AT1G47400, LUL4, AT5G43755, AT5G56350,
AT5G47700, AT4G29090, EXPA23, AT5G64420, ACT11, AT4G11630, PUB17, RER1, AT2G18690, AT2G34315, SYP23, RLP7, AT4G23490, AT3G13525, HVA22C, AT2G39430, MEK1, AT5G38610, AT3G45330, AT4G31000, PAP6, ERF15, AT4G11270, EXO70H1, AT3G50190,
AT5G49000, GLP5, CSD2, AT1G08210, AT2G16530, AT3G59695, AT1G69450, AT1G22810, SAG20, AT4G16162, AT4G31450, TOC34, AT3G19910, AT1G76070, AT1G78410, AT1G61370, AT3G52710, PDS3, AT4G01960, AT4G34960, AT4G30640, PFI, LBD35, BIK1, PIP2A,
UGT71D1, AT2G31810, AT1G48220, AT3G25610, AT5G41170, EXL6, TRFL10, AT2G31345, AT1G74790, AT1G71910, AT1G61750, AT2G21840, AT4G25390, AT5G67410, NCS1, AT2G02730, UMAMIT37, AT5G53742, DL1B, AT4G25320, AT3G27150, AT2G13550, RWA2, AT5G66790, AT3G26440,
ABCI12, AT5G39850, AT5G44660, VPS25, AT4G16235, bZIP23, ESP, AT3G54925, AT3G50790, AT1G76970, AT5G63085, AT3G04220, AT4G03443, AT3G48140, OTP80, AT3G19630, CAD9, OLI2, AT3G13432, AT3G58600, OVA5, AT4G38550, AT1G20640, MIR773a, RPA,
AT4G17700, AT1G33430, AT1G22403, RHD3, AT1G14450, AT1G66910, AT1G09410, Pol{lambda}, AT2G14690, AT3G02500, AMY2, AT3G22030, NAC001, AT3G22020, MKS1, ACA.l, AT3G56750, MIR829, RIN13, CDL1, PLL2, AT2G16220, NIP3;1, MEF3, MIR166b,
AT3G14470, CCR2, PCS2, AT1G03050, NIP5;1, AT2G23520, AT4G16195, RAP2.7, HIR2, NPL41, AT5G51270, RGLG2, ZF2, AT4G10170, NLA, AGP30, AT2G43690, CYP705A27, AT5G47290, AT1G53366, AT1G65870, PUX2, AT5G59700, CZF1, AT5G46950,
LOG1, AT5G48420, A/N-InvC, AT3G62190, GH9B17, AT2G21550, AT2G18162, AT3G57640, AT4G39280, AT1G72860, AT2G28010, AT2G44360, AT5G61670, CYC3B, GA2OX4, AT1G33590, AT5G65980, NIP1;2, UPS1, ASB1, LCR37, AT3G09000, AT5G15265, HSI2, AT5G48860,
AT5G52800, XTH12, AT3G09060, PUB14, AT1G78560, AT1G33880, AT1G01660, ATG8G, SUC8, WAK2, AT3G48640, AT1G48070, WRKY9, AT5G50000, AT2G43760, AT5G37480, RLP9, AT1G15890, AT1G65845, AT3G51440, AT4G18255, CAF1b, DTA4, GTR1, cPT1,
AT3G13000, AT1G19860, AT5G01960, LCD, AT1G09195, AT1G63750, AT3G28580, AT2G19010, AT5G10070, HSF4, AT5G20736, AT3G58770, OWL1, AT1G27690, AT1G59865, AT1G67270, AT1G61450, AT5G06360, AT2G39420, AT1G74150, AT4G23500, TFL1, AT1G11110, CYP86A2, AT3G08600,
AT3G52060, AT1G47370, AT5G25260, AT1G61770, AT1G03260, CEF, ERF9, AT3G46730, AT3G46616, AT2G36700, ANK1, AT1G04555, KTI1, ENT1, SUMO1, CNGC3, HAT9, CINV2, BAM7, SCPL15, AAT1, AT1G68680, AT5G09345, AGL33, PARG2,
AT3G22053, CRK37, HAT3, AT1G26771, AT4G22960, AME3, AT2G36210, AT3G09330, ALMT12, AT1G61105, HB17, GER2, AT1G21326, HEMG2, AT3G23390, A/N-InvD, AT5G01130, AT5G13440, CARB, ROP9, MYB64, AT4G33100, AT3G02710, VRN5, AT2G14830,
AT1G50690, RPT2a, AT3G63360, AT5G55132, AT4G10220, AT1G79570, AT1G67460, AT1G74990, SUVH4, ckl12, AT2G43620, AT5G59060, AT3G04300, ATPC2, COX19-2, AT5G01660, PP2CG1, AT4G11680, NIP4;2, LACS4, ATM1, AT1G02405, EXO70H7, AT5G12340, AT2G25737,
SAG24, AT1G63740, AT3G17120, AT3G13560, AT2G14160, IQD23, CERK1, AT3G45180, AT2G28270, TAS3, NARA5, AT4G36750, AT1G60830, AT4G16840, AT3G11720, PUB22, SmD3, AT5G19700, AT5G51800, AT1G53350, AT3G08762, AT5G57230, AT3G58310, XLG2, AT1G13680,
AT3G10195, TIP1, AT2G25410, AT1G60670, AT5G07360, AT1G06700, RPL12-C, PEN3, AT5G64541, RALFL21, PAKRP1, AT2G43371, ELF4, AT5G58610, MOB1-like, AT1G47810, AT1G08350, AT4G19985, AT4G37900, AT4G31130, SYP32, AT3G22060, CYP81D3, AT4G34150, AT4G19460,
AT1G64680, AT5G48370, AT1G45229, AT3G27330, CPK31, AT2G31335, AT5G44575, DCL3, AT5G14260, AT2G22030, MYB107, CAM9, SRS2, AT4G16530, NUDT6, AT4G20920, AT1G71691, AT3G57280, GSTF7, AT1G11320, AT3G17770, AT5G67411, AT5G08450, AT3G46370, YSL3,
RAP2.9, AT1G01115, GSTU11, AT1G56540, TH8, PPC1, CID10, NSL1, AT1G49020, AT2G16595, RECA1, AT3G17410, OPT4, AT5G24040, Fh5, AT2G01410, AT3G14060, DIC2, AT3G55550, AT5G48200, WRKY22, AT1G73180, LBD1, AT4G03540, NTMC2T4,
AT5G02615, AT1G25390, MOT1, AT2G33900, AT1G73970, AT4G17150, AT2G42060, MPK20, AT4G09690, ASA1, AT1G02610, OFP4, AT4G19645, CHR17, MYA1, NPY5, HMGB3, AT3G26370, AT4G36500, AT3G45390, AT1G74840, GPX7, AT3G62330, AT2G47550, AT5G24220,
AT5G54170, CDEF1, CAF1a, AT3G24190, AT3G50180, AT5G37980, MSRB2, AT1G33970, AT5G10740, AT3G09490, AT1G24210, AT3G02700, GLIP4, CHX27, AT1G19485, FMO GS-OX1, LOG2, AT1G50680, ZIP2, EXO70H2, BAK1, AT3G01323, AT2G23450, AT5G44840, AT5G20660,
AT3G46680, AT5G11500, EXO70E2, KU80, AT1G28870, MMD1, AT2G44380, AT5G67340, GRP2B, PBCP, AT5G60250, FEZ, SPD1, SERPIN1, UF3GT, AT1G76600, AT3G16712, AT5G36930, AT5G05965, GRF7, IBS1, TH1, AT4G27745, AT3G07190, AT1G03982,
AT1G02590, AT2G29995, AT5G25440, AT4G39560, CRK13, AT3G22910, AT1G49030, AT1G73325, AT5G24610, TRX-M4, AT1G74820, AT2G34350, AT2G47210, AT2G18140, PES2, AT3G59670, AT4G18815, NTMC2T2.1, AT3G51450, PANK2, AT1G13750, AT4G11355, AT5G44568, AT4G22285, AT1G70740,
AT1G70944, AT1G26100, ATL2, AT1G23840, BPEp, AT1G16360, AT2G42770, AT3G17140, C/VIF1, AT1G62840, AT1G54200, AT3G25400, NP1, AT5G16870, BBX15, AT5G25820, AT1G09160, AT1G36640, AT2G45120, AT5G53905, AT3G13240, TEJ, AT1G30910, GSO1, PLDBETA1,
AT3G47550, AT1G67820, AT2G44770, GLB1, AT3G28550, AT2G43375, AT4G01516, AT3G46110, AT4G35985, AT1G75710, IAA2, AT1G03660, CHR1, HEMA2, IAA30, AT4G37100, RAD51, AT5G03020, AT3G01331, AT2G07180, AT1G17610, ATMND1, SGR9, AT4G23860, RR10,
AT1G67620, AT5G53940, AT5G45580, RPS6, ALAAT2, emb2746, AT1G65690, AT5G56690, AT3G27845, AT4G40020, AK-HSDH I, AT2G44200, CRK26, SPHK2, MYB16, AT1G26930, ORP3C, AT1G56415, SLY2, EMB1290, AT3G55252, CRK25, AT1G33840, AT5G35735, ENODL22,
CNGC17, AT2G31710, RNR1, AT3G59780, OTP87, AT5G52390, HVA22G, AT3G02590, TPR15, G-TMT, AT5G25080, AT5G66910, AT2G30032, PP2-B2, RLP50, AT3G10595, AT3G62120, AT5G58530, DL1C, AT5G56570, AT3G13500, CWINV2, AT5G10530, AT5G18590, DMP2,
AT3G46140, EDA21, AT3G52742, AT3G56830, AT1G49390, CYP709B1, MIR776, AT2G43890, AT5G05010, AT5G51380, AT4G08691, NBR1, PP2-A5, SMC6A, CYP705A21, AT1G23270, AT3G60370, MET1, AT2G32090, AT2G35410, ACX1, PLDGAMMA3, AT5G11250, AT1G03990, AT5G07770,
KCS10, AT2G03850, AT3G47380, HIPP22, AT4G01780, AT3G09030, AT3G61300, AT5G47435, AT5G08430, AT3G50270, CYP705A8, CYP705A33, AT1G11572, BSL1, RALFL30, AT5G60350, AT2G29600, AT1G28920, AT5G56890, GalAK, WAKL2, AT3G46280, QSOX1, AT5G37210, HCF153,
AT3G61200, WRKY50, AT5G16230, AT4G38932, AT1G45246, AT5G16880, AT3G51530, AT4G18940, UGT85A2, PP2-B13, pPLAIIIbeta, AT1G53633, AT5G46070, LAC10, AT4G25030, AT5G02920, AT2G14290, LEA, PP2-B6, AT5G25930, HBP5, AT1G61910, AT1G67330, AT1G24240, AT5G07400,
AT2G43630, NIMIN-2, AT1G13485, AT1G07473, ATHM2, AT5G52815, AT2G37670, CCS52A2, SNRK2.9, RLK1, AT5G67630, VFB2, GSTU10, TPS10, EMB3137, AT4G32630, AT2G28990, AT1G10417, MCA2, AT5G44910, XBAT34, AT3G12910, AT1G15410, AT5G40860, AT2G27385,
EML1, AT5G38990, PSF1, LCR40, AT3G45440, APRL5, AT4G32960, SNM1, AT3G22057, AT1G28970, CYP71A14, AT2G27660, AT3G15250, AT1G68630, AT1G10900, AT5G18500, AT1G61420, CYP86A4, GS2, AT4G40070, SEC, ATR2, AT4G22470, AT4G11521, CLE17,
AT1G27060, TTA1, ERF14, TUA4, AT3G54780, AT5G25320, TBL21, PSAD-2, NRPD7, AT5G35930, AT4G17940, MEE14, AT2G04500, PIP5K9, AT2G25355, AT5G60310, AT3G46690, PRK1, AT4G17280, AT1G04645, ARSK1, DEK1, AT5G41140, AT3G52120, AT3G60090,
AT5G64850, ARFB1B, AT2G34400, NEK5, ALG10, AT4G25370, DUR3, AT1G68872, DEL1, NHO1, PP2-A3, AT1G06923, AT4G38370, SYTD, AT3G09430, IIL1, AT5G61330, AT1G34050, EDE1, AT1G32570, AT1G50730, AT5G10460, AT4G01245, ALY2, ZF14,
SNAP33, SAP10, AT5G46510, AT3G49540, AT3G05550, AT1G70209, AT5G03140, AT1G13609, CRK28, AT3G28700, MEE16, AT1G07940, NANA, FCLY, AT5G57750, PDE337, CCB4, ZAC, AT5G22690, AT1G24320, AT1G28800, AT4G27740, RHM1, AT3G12900, LCV3,
AT5G66590, AT1G67635, HXK2, MES14, ProT3, AT4G34270, PDLP4, RPS2, ACT12, PR4, MIR780, VSP1, AT2G35390, AT3G46760, AT1G55152, AT5G25450, AT4G31930, AT1G49032, AT3G30390, WRKY26, AT1G71280, AT4G32000, AT1G28720, PUM23, AT1G31220,
PEX19-1, SC3, AT5G03390, SYP73, pEARLI4, AT4G30020, AT3G54040, AT5G28320, AT4G17765, AT2G39630, AT3G14140, AT5G11360, AT3G15430, WRKY53, KAC1, AT3G20430, AT2G20830, AT1G18900, MIR173, AT4G28450, AT2G43386, IGMT1, AT1G21520, AT1G80745, AT1G28750,
BFT, AT1G17010, ABCC11, AT3G24840, NRPB12, AT4G01740, AT2G01480, PUP8, AT3G46920, AT5G38195, AT5G59490, AT5G51880, AT1G70420, AT3G51290, AT2G28770, AT1G56085, AT5G22780, AT2G44260, AT3G18930
